clathrin-sculpted glutamate transport vesicle membrane (GO:0060203)
Mus musculus, miEAA, GO Annotations indirect mature

microRNAs (27):
- mmu-miR-129-5p
- mmu-miR-190a-5p
- mmu-miR-129-2-3p
- mmu-miR-344d-3p
- mmu-miR-329-3p
- mmu-miR-369-3p
- mmu-miR-3064-5p
- mmu-miR-743b-3p
- mmu-miR-362-3p
- mmu-miR-743a-3p
- mmu-miR-149-5p
- mmu-miR-374b-5p
- mmu-miR-24-3p
- mmu-miR-129-1-3p
- mmu-miR-344e-3p
- mmu-miR-1896
- mmu-miR-34c-5p
- mmu-miR-451a
- mmu-miR-223-3p
- mmu-miR-324-3p
- mmu-miR-712-5p
- mmu-miR-136-5p
- mmu-miR-3470a
- mmu-miR-331-3p
- mmu-miR-3085-3p
- mmu-miR-410-3p
- mmu-miR-202-5p
